GO term: microtubule organizing center
Species: Candida albicans SC5314
Database: Gene Ontology annotations
Description: An intracellular structure that can catalyze gamma-tubulin-dependent microtubule nucleation and that can anchor microtubules by interacting with their minus ends, plus ends or sides.
Identifier: GO:0005815
Synonyms: microtubule organising centre; MTOC
Parent terms: is a cellular anatomical structure; part of microtubule cytoskeleton
Child terms with annotated genes: equatorial microtubule organizing center (3); gamma-tubulin complex (7); spindle pole body (47); interphase microtubule organizing center (2)
Aspect: cellular component
Evidence codes: IBA biological aspect of ancestor; IEA electronic annotation

Genes annotated directly (3):
- CAALFM_C407080CA (uncharacterized protein): located in, IEA | is active in, IBA
- SPC97: located in, IEA
- SPC98 (Spc98p): located in, IEA

Genes annotated directly: is active in, IBA (6):
- CAALFM_C107360WA (uncharacterized protein)
- CAALFM_C111250WA (microtubule-binding protein)
- CAALFM_CR07220CA (uncharacterized protein)
- CLB2 (B-type cyclin)
- CLB4 (B-type cyclin)
- KAR3 (Kar3p)

Further genes annotated to more specific terms (44):
NIP100, MAD2, CMD1, CAALFM_C307110WA, CAALFM_C201440CA, CDC15, DAD1, DBF2, CAALFM_C600260WA, TEM1, NUF2, VPS22, BFA1, CAALFM_CR04020CA, TUB4, CKA1, MOB1, STU2, SOG2, CDC14, USO5, SMT3, CAALFM_C204740CA, IQG1, SEC2,
ESP1, DAM1, TUB2, SPC72, CAALFM_C112660WA, BUB2, DAD2, MZT1, CDC5, CDC28, BUB1, CAALFM_C600560WA, KAR9, ASK1, KIP1, SEC4, MYO1, HRR25, KIN3
